Organism: Macaca mulatta
Source: Gene Ontology annotations
Aspect: biological process
Evidence codes: IBA biological aspect of ancestor; IEA electronic annotation

Genes annotated directly (3):
- PODXL (podocalyxin like): involved in, IBA
- FSCN1 (fascin actin-bundling protein 1): involved in, IEA
- ATP8B1 (ATPase phospholipid transporting 8B1): involved in, IEA

Further genes annotated to more specific terms (5):
RAPGEF2, RAPGEF6, RAP1GAP, RAP2A, TNIK

GO term: regulation of microvillus assembly
A process that modulates the formation of a microvillus.
Identifier: GO:0032534
Parent terms: is a regulation of microvillus organization; is a regulation of plasma membrane bounded cell projection assembly
Regulates: regulates microvillus assembly
Child terms with annotated genes: negative regulation of microvillus assembly (1); positive regulation of microvillus assembly (4)
